# abnormal circulating interleukin-2 level

Organism: Mus musculus (genes given as human orthologs)
Source: Harmonizome dataset MPO Gene-Phenotype Associations
Set type: phenotype
Association: gene-phenotype associations from phenotyping studies of knockout mice
Measurement: association by various assays depending on phenotype

anomaly in the amount in the blood of a soluble substance elaborated by antigen- or mitogen-stimulated T-cells which induces DNA synthesis in naive lymphocytes (Mammalian Phenotype Ontology, MP_0008598)

Genes (11):
ITGAL, CD44, MTA2, IL10, FOXN1, NFKB1, RNF128, IRF1, IL10RA, NOD2, STAT4

Link: http://www.informatics.jax.org/searches/Phat.cgi?id=MP:0008598
